sensory perception of mechanical stimulus (GO:0050954)
Caenorhabditis elegans, WormEnrichr library Coexpression Predicted GO Biological Process 2018

Set type: genes predicted for the term from their co-expression with genes already linked to it

Genes (200):
acy-1, che-12, madd-4, zfh-2, unc-77, kin-29, qui-1, unc-41, frm-3, dyf-2, exc-5, che-11, flp-1, ccb-1, bug-1, Y67D8C.9, ric-19, syd-1, sup-12, twk-17, ida-1, glc-4, F21D12.3, bbs-8, rrc-1,
exc-7, ser-2, sng-1, che-2, snt-1, unc-115, snet-1, dsh-1, sup-37, ubc-17, egl-2, kin-2, ceh-34, dma-1, unc-9, egl-19, unc-17, rab-3, cab-1, rfip-1, tni-1, tbc-16, glc-3, unc-79, atgp-1,
dyf-1, ceh-31, unc-25, lad-2, dyf-6, dyn-1, gpa-7, mab-9, unc-14, ceh-24, jkk-1, cmk-1, nhx-5, lgc-55, inpp-1, glr-1, lim-4, unc-58, gar-2, tnt-3, lron-14, ift-139, ace-3, C56G2.4, ins-1,
cpna-5, ptp-3, jnk-1, egl-30, rga-6, daf-19, tyra-3, eat-16, unc-73, unc-13, lgc-38, pde-1, stn-1, set-30, trk-1, mec-18, cle-1, unc-43, twk-35, pde-4, dlk-1, jmjd-3.1, unc-96, che-3, acr-14,
tpa-1, feh-1, dop-5, dep-1, slo-1, lgc-58, ldb-1, gbb-1, hif-1, gid-2, aex-3, apl-1, unc-3, npr-3, slo-2, ceh-48, sem-4, lgc-39, gar-3, acr-12, abts-3, cdka-1, unc-18, cdk-14, sbt-1,
arl-3, dop-3, asd-2, plc-1, hlh-30, soc-2, unc-30, unc-6, tag-180, snt-4, mec-17, mapk-15, C17H11.6, uig-1, mec-9, glr-5, cka-2, cha-1, unc-104, rbf-1, aptf-1, unc-10, svh-5, ric-3, unc-36,
fos-1, F26E4.3, twf-2, ckk-1, mvk-1, sol-1, lgc-4, jph-1, unc-80, mks-3, dyc-1, sad-1, avr-14, twk-13, nca-2, mec-3, F10E7.9, ptb-1, gbb-2, F43B10.1, gsa-1, vab-3, lin-11, unc-47, rhgf-2,
gar-1, mec-1, unc-86, mec-2, ast-1, marc-5, unc-112, B0198.3, rgs-1, lev-1, unc-103, clip-1, zag-1, pmk-3, tbc-18, snf-11, kin-1, plx-2, klc-2, unc-83, ftt-2, unc-2, acy-2, marc-4, twk-43
